# naf1

Organism: Homo sapiens
Source: Harmonizome dataset GeneRIF Biological Term Annotations
Set type: biological term
Association: gene-biological term associations from literature-supported statements describing functions of genes
Measurement: association by literature curation

nuclear assembly factor 1 ribonucleoprotein.  (NCBI Entrez Gene Database, 92345)

Genes (7):
- TNIP1 (TNFAIP3 interacting protein 1)
- MAPK1 (mitogen-activated protein kinase 1)
- BECN1 (beclin 1)
- CISD1 (CDGSH iron sulfur domain 1)
- NAF1 (nuclear assembly factor 1 ribonucleoprotein)
- BCL2 (BCL2 apoptosis regulator)
- CISD2 (CDGSH iron sulfur domain 2)
